Organism: Homo sapiens
Source: Harmonizome dataset InterPro Predicted Protein Domain Annotations
Set type: protein domain
Association: protein-protein domain associations by sequence similarity to domain signatures
Measurement: association by computational motif search

Genes (12):
ABHD12, ABHD12B, ABHD13, ABHD14A, ABHD14B, ABHD16A, ABHD16B, ABHD17A, ABHD17B, ABHD17C, KANSL3, TEX30

Gene list: Alpha/beta hydrolase fold-5
Link: https://www.ebi.ac.uk/interpro/entry/IPR029059
